negative regulation of cell growth (GO:0030308)
Homo sapiens, miEAA, GO Annotations indirect mature

microRNAs (1517):
hsa-let-7a-3p, hsa-let-7a-5p, hsa-let-7b-3p, hsa-let-7b-5p, hsa-let-7c-3p, hsa-let-7c-5p, hsa-let-7d-5p, hsa-let-7e-5p, hsa-let-7f-1-3p, hsa-let-7f-2-3p, hsa-let-7f-5p, hsa-let-7g-5p, hsa-let-7i-5p, hsa-miR-1-3p, hsa-miR-1-5p, hsa-miR-100-3p, hsa-miR-100-5p, hsa-miR-101-3p, hsa-miR-103a-2-5p, hsa-miR-103a-3p, hsa-miR-106a-3p, hsa-miR-106a-5p, hsa-miR-106b-3p, hsa-miR-106b-5p, hsa-miR-107,
hsa-miR-10a-5p, hsa-miR-10b-5p, hsa-miR-1178-3p, hsa-miR-1178-5p, hsa-miR-1180-3p, hsa-miR-1182, hsa-miR-1183, hsa-miR-1184, hsa-miR-1185-1-3p, hsa-miR-1185-2-3p, hsa-miR-1185-5p, hsa-miR-1197, hsa-miR-1205, hsa-miR-1207-5p, hsa-miR-122-5p, hsa-miR-1224-3p, hsa-miR-1224-5p, hsa-miR-1225-3p, hsa-miR-1226-3p, hsa-miR-1227-3p, hsa-miR-1228-3p, hsa-miR-1228-5p, hsa-miR-1229-3p, hsa-miR-1229-5p, hsa-miR-122b-5p,
hsa-miR-1233-3p, hsa-miR-1233-5p, hsa-miR-1234-3p, hsa-miR-1236-3p, hsa-miR-1236-5p, hsa-miR-1237-5p, hsa-miR-1238-3p, hsa-miR-124-3p, hsa-miR-124-5p, hsa-miR-1247-3p, hsa-miR-1248, hsa-miR-1249-5p, hsa-miR-1250-3p, hsa-miR-1253, hsa-miR-1257, hsa-miR-1258, hsa-miR-125a-3p, hsa-miR-125a-5p, hsa-miR-125b-1-3p, hsa-miR-125b-5p, hsa-miR-126-3p, hsa-miR-1260b, hsa-miR-1262, hsa-miR-1264, hsa-miR-1265,
hsa-miR-1266-3p, hsa-miR-1266-5p, hsa-miR-1267, hsa-miR-127-3p, hsa-miR-127-5p, hsa-miR-1270, hsa-miR-1271-3p, hsa-miR-1271-5p, hsa-miR-1272, hsa-miR-1273h-5p, hsa-miR-1276, hsa-miR-1277-5p, hsa-miR-1279, hsa-miR-128-1-5p, hsa-miR-128-2-5p, hsa-miR-128-3p, hsa-miR-1284, hsa-miR-1285-3p, hsa-miR-1287-5p, hsa-miR-1288-3p, hsa-miR-1288-5p, hsa-miR-129-1-3p, hsa-miR-129-2-3p, hsa-miR-129-5p, hsa-miR-1292-3p,
hsa-miR-1292-5p, hsa-miR-1293, hsa-miR-1294, hsa-miR-1296-3p, hsa-miR-1296-5p, hsa-miR-1297, hsa-miR-1298-3p, hsa-miR-1298-5p, hsa-miR-1299, hsa-miR-1301-3p, hsa-miR-1302, hsa-miR-1303, hsa-miR-1304-3p, hsa-miR-1304-5p, hsa-miR-130a-3p, hsa-miR-130a-5p, hsa-miR-130b-3p, hsa-miR-130b-5p, hsa-miR-132-3p, hsa-miR-1321, hsa-miR-133a-3p, hsa-miR-133a-5p, hsa-miR-133b, hsa-miR-134-3p, hsa-miR-134-5p,
hsa-miR-1343-3p, hsa-miR-1343-5p, hsa-miR-135a-5p, hsa-miR-135b-5p, hsa-miR-136-5p, hsa-miR-137-3p, hsa-miR-138-5p, hsa-miR-139-5p, hsa-miR-140-3p, hsa-miR-140-5p, hsa-miR-141-3p, hsa-miR-141-5p, hsa-miR-142-3p, hsa-miR-142-5p, hsa-miR-143-3p, hsa-miR-144-3p, hsa-miR-144-5p, hsa-miR-145-3p, hsa-miR-145-5p, hsa-miR-1468-3p, hsa-miR-146a-3p, hsa-miR-146a-5p, hsa-miR-146b-5p, hsa-miR-147a, hsa-miR-147b-3p,
hsa-miR-148a-3p, hsa-miR-148a-5p, hsa-miR-148b-3p, hsa-miR-149-3p, hsa-miR-149-5p, hsa-miR-150-3p, hsa-miR-150-5p, hsa-miR-151a-5p, hsa-miR-152-3p, hsa-miR-153-3p, hsa-miR-153-5p, hsa-miR-1537-5p, hsa-miR-154-5p, hsa-miR-155-3p, hsa-miR-155-5p, hsa-miR-15a-5p, hsa-miR-15b-5p, hsa-miR-16-2-3p, hsa-miR-16-5p, hsa-miR-17-3p, hsa-miR-17-5p, hsa-miR-181a-2-3p, hsa-miR-181a-5p, hsa-miR-181b-5p, hsa-miR-181c-5p,
hsa-miR-181d-5p, hsa-miR-182-5p, hsa-miR-1825, hsa-miR-1827, hsa-miR-183-5p, hsa-miR-185-3p, hsa-miR-185-5p, hsa-miR-186-3p, hsa-miR-186-5p, hsa-miR-187-3p, hsa-miR-187-5p, hsa-miR-188-5p, hsa-miR-18a-3p, hsa-miR-18a-5p, hsa-miR-1908-5p, hsa-miR-1909-3p, hsa-miR-1909-5p, hsa-miR-190a-3p, hsa-miR-190a-5p, hsa-miR-190b-5p, hsa-miR-1910-3p, hsa-miR-1911-3p, hsa-miR-1914-3p, hsa-miR-1915-3p, hsa-miR-192-5p,
hsa-miR-193a-3p, hsa-miR-193a-5p, hsa-miR-193b-3p, hsa-miR-194-3p, hsa-miR-194-5p, hsa-miR-195-3p, hsa-miR-195-5p, hsa-miR-196a-3p, hsa-miR-196a-5p, hsa-miR-196b-5p, hsa-miR-197-3p, hsa-miR-197-5p, hsa-miR-1972, hsa-miR-1976, hsa-miR-198, hsa-miR-199a-3p, hsa-miR-199a-5p, hsa-miR-199b-5p, hsa-miR-19a-3p, hsa-miR-19a-5p, hsa-miR-19b-1-5p, hsa-miR-19b-2-5p, hsa-miR-19b-3p, hsa-miR-200a-3p, hsa-miR-200a-5p,
hsa-miR-200b-3p, hsa-miR-200b-5p, hsa-miR-200c-3p, hsa-miR-202-3p, hsa-miR-202-5p, hsa-miR-203a-3p, hsa-miR-203a-5p, hsa-miR-203b-3p, hsa-miR-204-3p, hsa-miR-204-5p, hsa-miR-205-3p, hsa-miR-205-5p, hsa-miR-2052, hsa-miR-2054, hsa-miR-206, hsa-miR-208a-3p, hsa-miR-208a-5p, hsa-miR-208b-3p, hsa-miR-208b-5p, hsa-miR-20a-5p, hsa-miR-20b-5p, hsa-miR-21-5p, hsa-miR-210-3p, hsa-miR-211-3p, hsa-miR-211-5p,
hsa-miR-2110, hsa-miR-2113, hsa-miR-2115-5p, hsa-miR-2116-3p, hsa-miR-2116-5p, hsa-miR-212-3p, hsa-miR-214-3p, hsa-miR-214-5p, hsa-miR-215-5p, hsa-miR-216a-3p, hsa-miR-216a-5p, hsa-miR-216b-3p, hsa-miR-217-5p, hsa-miR-218-2-3p, hsa-miR-218-5p, hsa-miR-219a-2-3p, hsa-miR-219b-3p, hsa-miR-219b-5p, hsa-miR-22-3p, hsa-miR-22-5p, hsa-miR-221-3p, hsa-miR-221-5p, hsa-miR-222-3p, hsa-miR-223-3p, hsa-miR-223-5p,
hsa-miR-224-3p, hsa-miR-224-5p, hsa-miR-2276-5p, hsa-miR-2277-3p, hsa-miR-2278, hsa-miR-2355-3p, hsa-miR-2355-5p, hsa-miR-23a-3p, hsa-miR-23a-5p, hsa-miR-23b-3p, hsa-miR-23b-5p, hsa-miR-23c, hsa-miR-24-1-5p, hsa-miR-24-3p, hsa-miR-2467-3p, hsa-miR-25-3p, hsa-miR-2681-5p, hsa-miR-2682-5p, hsa-miR-26a-1-3p, hsa-miR-26a-5p, hsa-miR-26b-5p, hsa-miR-27a-3p, hsa-miR-27a-5p, hsa-miR-27b-3p, hsa-miR-27b-5p,
hsa-miR-28-3p, hsa-miR-28-5p, hsa-miR-296-3p, hsa-miR-296-5p, hsa-miR-298, hsa-miR-299-3p, hsa-miR-299-5p, hsa-miR-29a-3p, hsa-miR-29b-1-5p, hsa-miR-29b-2-5p, hsa-miR-29b-3p, hsa-miR-29c-3p, hsa-miR-300, hsa-miR-301a-3p, hsa-miR-301a-5p, hsa-miR-301b-3p, hsa-miR-301b-5p, hsa-miR-302a-3p, hsa-miR-302a-5p, hsa-miR-302b-3p, hsa-miR-302b-5p, hsa-miR-302c-3p, hsa-miR-302d-3p, hsa-miR-302d-5p, hsa-miR-302e,
hsa-miR-302f, hsa-miR-3064-3p, hsa-miR-3065-3p, hsa-miR-3065-5p, hsa-miR-3074-5p, hsa-miR-30a-3p, hsa-miR-30a-5p, hsa-miR-30b-3p, hsa-miR-30b-5p, hsa-miR-30c-1-3p, hsa-miR-30c-2-3p, hsa-miR-30c-5p, hsa-miR-30d-3p, hsa-miR-30d-5p, hsa-miR-30e-3p, hsa-miR-30e-5p, hsa-miR-31-3p, hsa-miR-31-5p, hsa-miR-3115, hsa-miR-3116, hsa-miR-3118, hsa-miR-3120-5p, hsa-miR-3121-3p, hsa-miR-3121-5p, hsa-miR-3122,
hsa-miR-3125, hsa-miR-3126-3p, hsa-miR-3127-3p, hsa-miR-3132, hsa-miR-3133, hsa-miR-3135b, hsa-miR-3136-5p, hsa-miR-3138, hsa-miR-3139, hsa-miR-3140-3p, hsa-miR-3141, hsa-miR-3144-5p, hsa-miR-3147, hsa-miR-3148, hsa-miR-3149, hsa-miR-3150a-3p, hsa-miR-3150b-3p, hsa-miR-3152-3p, hsa-miR-3153, hsa-miR-3155a, hsa-miR-3155b, hsa-miR-3156-3p, hsa-miR-3156-5p, hsa-miR-3158-3p, hsa-miR-3158-5p,
hsa-miR-3159, hsa-miR-3160-3p, hsa-miR-3163, hsa-miR-3164, hsa-miR-3165, hsa-miR-3169, hsa-miR-3170, hsa-miR-3173-3p, hsa-miR-3175, hsa-miR-3176, hsa-miR-3177-3p, hsa-miR-3179, hsa-miR-3180, hsa-miR-3180-3p, hsa-miR-3180-5p, hsa-miR-3182, hsa-miR-3184-3p, hsa-miR-3184-5p, hsa-miR-3187-5p, hsa-miR-3190-3p, hsa-miR-3190-5p, hsa-miR-3191-3p, hsa-miR-3191-5p, hsa-miR-3192-5p, hsa-miR-3196,
hsa-miR-32-5p, hsa-miR-3202, hsa-miR-320a-3p, hsa-miR-323a-3p, hsa-miR-323a-5p, hsa-miR-324-3p, hsa-miR-324-5p, hsa-miR-326, hsa-miR-328-3p, hsa-miR-328-5p, hsa-miR-329-3p, hsa-miR-329-5p, hsa-miR-330-3p, hsa-miR-330-5p, hsa-miR-331-3p, hsa-miR-335-3p, hsa-miR-335-5p, hsa-miR-337-3p, hsa-miR-338-3p, hsa-miR-338-5p, hsa-miR-339-5p, hsa-miR-33a-3p, hsa-miR-33a-5p, hsa-miR-33b-3p, hsa-miR-340-3p,
hsa-miR-340-5p, hsa-miR-342-3p, hsa-miR-342-5p, hsa-miR-345-3p, hsa-miR-345-5p, hsa-miR-346, hsa-miR-34a-3p, hsa-miR-34a-5p, hsa-miR-34b-5p, hsa-miR-34c-5p, hsa-miR-3529-3p, hsa-miR-3529-5p, hsa-miR-3605-5p, hsa-miR-3606-3p, hsa-miR-3609, hsa-miR-361-3p, hsa-miR-361-5p, hsa-miR-3612, hsa-miR-3613-3p, hsa-miR-3614-5p, hsa-miR-3615, hsa-miR-3616-3p, hsa-miR-3617-5p, hsa-miR-3619-5p, hsa-miR-362-3p,
hsa-miR-363-3p, hsa-miR-363-5p, hsa-miR-3646, hsa-miR-3652, hsa-miR-3658, hsa-miR-3659, hsa-miR-365a-3p, hsa-miR-365b-3p, hsa-miR-3661, hsa-miR-3662, hsa-miR-3663-3p, hsa-miR-3663-5p, hsa-miR-3665, hsa-miR-3666, hsa-miR-3668, hsa-miR-367-3p, hsa-miR-367-5p, hsa-miR-3672, hsa-miR-3674, hsa-miR-3675-5p, hsa-miR-3678-3p, hsa-miR-3679-3p, hsa-miR-3679-5p, hsa-miR-3680-3p, hsa-miR-3681-3p,
hsa-miR-3685, hsa-miR-3686, hsa-miR-3688-5p, hsa-miR-3689a-3p, hsa-miR-3689b-3p, hsa-miR-3689c, hsa-miR-3689d, hsa-miR-3690, hsa-miR-3692-3p, hsa-miR-370-3p, hsa-miR-3714, hsa-miR-371a-5p, hsa-miR-371b-5p, hsa-miR-372-3p, hsa-miR-372-5p, hsa-miR-373-3p, hsa-miR-373-5p, hsa-miR-374c-5p, hsa-miR-375-3p, hsa-miR-376a-2-5p, hsa-miR-376a-3p, hsa-miR-376a-5p, hsa-miR-376b-3p, hsa-miR-376c-3p, hsa-miR-377-3p,
hsa-miR-377-5p, hsa-miR-378a-3p, hsa-miR-378a-5p, hsa-miR-378b, hsa-miR-378c, hsa-miR-378d, hsa-miR-378e, hsa-miR-378f, hsa-miR-378h, hsa-miR-378i, hsa-miR-378j, hsa-miR-379-5p, hsa-miR-380-3p, hsa-miR-381-3p, hsa-miR-383-3p, hsa-miR-384, hsa-miR-3908, hsa-miR-3909, hsa-miR-3910, hsa-miR-3911, hsa-miR-3912-5p, hsa-miR-3913-5p, hsa-miR-3914, hsa-miR-3915, hsa-miR-3916,
hsa-miR-3919, hsa-miR-3921, hsa-miR-3922-3p, hsa-miR-3924, hsa-miR-3927-3p, hsa-miR-3928-3p, hsa-miR-3929, hsa-miR-3934-3p, hsa-miR-3936, hsa-miR-3937, hsa-miR-3938, hsa-miR-3941, hsa-miR-3942-3p, hsa-miR-3942-5p, hsa-miR-3943, hsa-miR-3973, hsa-miR-3974, hsa-miR-409-3p, hsa-miR-410-3p, hsa-miR-421, hsa-miR-422a, hsa-miR-423-3p, hsa-miR-423-5p, hsa-miR-424-5p, hsa-miR-425-3p,
hsa-miR-4252, hsa-miR-4254, hsa-miR-4255, hsa-miR-4257, hsa-miR-4260, hsa-miR-4262, hsa-miR-4265, hsa-miR-4266, hsa-miR-4267, hsa-miR-4268, hsa-miR-4269, hsa-miR-4270, hsa-miR-4271, hsa-miR-4272, hsa-miR-4276, hsa-miR-4279, hsa-miR-4280, hsa-miR-4281, hsa-miR-4282, hsa-miR-4283, hsa-miR-4284, hsa-miR-4286, hsa-miR-4287, hsa-miR-4289, hsa-miR-429,
hsa-miR-4290, hsa-miR-4291, hsa-miR-4292, hsa-miR-4295, hsa-miR-4296, hsa-miR-4298, hsa-miR-4301, hsa-miR-4302, hsa-miR-4304, hsa-miR-4305, hsa-miR-4306, hsa-miR-4310, hsa-miR-4311, hsa-miR-4312, hsa-miR-4314, hsa-miR-4316, hsa-miR-4318, hsa-miR-4319, hsa-miR-4322, hsa-miR-4325, hsa-miR-4327, hsa-miR-4328, hsa-miR-4329, hsa-miR-433-3p, hsa-miR-433-5p,
hsa-miR-4330, hsa-miR-4418, hsa-miR-4424, hsa-miR-4425, hsa-miR-4426, hsa-miR-4427, hsa-miR-4428, hsa-miR-4430, hsa-miR-4433a-3p, hsa-miR-4433a-5p, hsa-miR-4433b-5p, hsa-miR-4434, hsa-miR-4436a, hsa-miR-4436b-3p, hsa-miR-4436b-5p, hsa-miR-4438, hsa-miR-4439, hsa-miR-4440, hsa-miR-4441, hsa-miR-4445-3p, hsa-miR-4446-3p, hsa-miR-4446-5p, hsa-miR-4450, hsa-miR-4451, hsa-miR-4455,
hsa-miR-4458, hsa-miR-4463, hsa-miR-4464, hsa-miR-4465, hsa-miR-4468, hsa-miR-4471, hsa-miR-4473, hsa-miR-4474-3p, hsa-miR-4474-5p, hsa-miR-4476, hsa-miR-4477b, hsa-miR-4478, hsa-miR-4479, hsa-miR-448, hsa-miR-4480, hsa-miR-4482-3p, hsa-miR-4483, hsa-miR-4487, hsa-miR-4488, hsa-miR-4489, hsa-miR-4494, hsa-miR-4496, hsa-miR-449a, hsa-miR-449b-3p, hsa-miR-449b-5p,
hsa-miR-449c-5p, hsa-miR-4500, hsa-miR-4504, hsa-miR-4505, hsa-miR-450a-1-3p, hsa-miR-450a-2-3p, hsa-miR-450b-3p, hsa-miR-450b-5p, hsa-miR-4510, hsa-miR-4511, hsa-miR-4512, hsa-miR-4513, hsa-miR-4514, hsa-miR-4516, hsa-miR-4517, hsa-miR-4518, hsa-miR-4519, hsa-miR-451a, hsa-miR-451b, hsa-miR-452-5p, hsa-miR-4520-3p, hsa-miR-4524a-3p, hsa-miR-4524a-5p, hsa-miR-4524b-5p, hsa-miR-4527,
hsa-miR-4528, hsa-miR-4530, hsa-miR-4531, hsa-miR-4533, hsa-miR-4537, hsa-miR-4539, hsa-miR-454-3p, hsa-miR-455-3p, hsa-miR-455-5p, hsa-miR-4632-5p, hsa-miR-4633-3p, hsa-miR-4635, hsa-miR-4637, hsa-miR-4640-3p, hsa-miR-4640-5p, hsa-miR-4643, hsa-miR-4644, hsa-miR-4645-5p, hsa-miR-4646-3p, hsa-miR-4646-5p, hsa-miR-4647, hsa-miR-4648, hsa-miR-4649-3p, hsa-miR-4650-3p, hsa-miR-4650-5p,
hsa-miR-4651, hsa-miR-4652-3p, hsa-miR-4652-5p, hsa-miR-4653-5p, hsa-miR-4654, hsa-miR-4656, hsa-miR-4658, hsa-miR-4659a-3p, hsa-miR-4659a-5p, hsa-miR-4659b-3p, hsa-miR-4659b-5p, hsa-miR-4660, hsa-miR-4661-3p, hsa-miR-4662a-3p, hsa-miR-4662b, hsa-miR-4664-5p, hsa-miR-4666a-3p, hsa-miR-4667-5p, hsa-miR-4668-3p, hsa-miR-4668-5p, hsa-miR-4670-3p, hsa-miR-4671-3p, hsa-miR-4672, hsa-miR-4673, hsa-miR-4676-3p,
hsa-miR-4676-5p, hsa-miR-4677-5p, hsa-miR-4680-3p, hsa-miR-4680-5p, hsa-miR-4681, hsa-miR-4682, hsa-miR-4683, hsa-miR-4684-3p, hsa-miR-4684-5p, hsa-miR-4685-3p, hsa-miR-4689, hsa-miR-4690-3p, hsa-miR-4690-5p, hsa-miR-4691-3p, hsa-miR-4691-5p, hsa-miR-4692, hsa-miR-4693-3p, hsa-miR-4693-5p, hsa-miR-4694-3p, hsa-miR-4695-5p, hsa-miR-4696, hsa-miR-4697-3p, hsa-miR-4697-5p, hsa-miR-4699-3p, hsa-miR-4700-3p,
hsa-miR-4700-5p, hsa-miR-4701-3p, hsa-miR-4701-5p, hsa-miR-4703-5p, hsa-miR-4705, hsa-miR-4706, hsa-miR-4708-5p, hsa-miR-4709-3p, hsa-miR-4709-5p, hsa-miR-4712-5p, hsa-miR-4715-3p, hsa-miR-4716-3p, hsa-miR-4716-5p, hsa-miR-4717-3p, hsa-miR-4718, hsa-miR-4719, hsa-miR-4721, hsa-miR-4722-3p, hsa-miR-4722-5p, hsa-miR-4723-5p, hsa-miR-4724-5p, hsa-miR-4725-3p, hsa-miR-4725-5p, hsa-miR-4726-3p, hsa-miR-4726-5p,
hsa-miR-4728-3p, hsa-miR-4728-5p, hsa-miR-4729, hsa-miR-4731-5p, hsa-miR-4732-3p, hsa-miR-4732-5p, hsa-miR-4735-5p, hsa-miR-4736, hsa-miR-4738-3p, hsa-miR-4738-5p, hsa-miR-4739, hsa-miR-4740-3p, hsa-miR-4742-3p, hsa-miR-4742-5p, hsa-miR-4743-3p, hsa-miR-4743-5p, hsa-miR-4746-3p, hsa-miR-4747-5p, hsa-miR-4748, hsa-miR-4749-5p, hsa-miR-4751, hsa-miR-4753-5p, hsa-miR-4755-3p, hsa-miR-4756-3p, hsa-miR-4756-5p,
hsa-miR-4760-3p, hsa-miR-4763-3p, hsa-miR-4765, hsa-miR-4766-3p, hsa-miR-4767, hsa-miR-4768-3p, hsa-miR-4768-5p, hsa-miR-4769-5p, hsa-miR-4770, hsa-miR-4772-3p, hsa-miR-4773, hsa-miR-4775, hsa-miR-4776-3p, hsa-miR-4777-3p, hsa-miR-4777-5p, hsa-miR-4778-3p, hsa-miR-4778-5p, hsa-miR-4779, hsa-miR-4782-5p, hsa-miR-4783-5p, hsa-miR-4784, hsa-miR-4786-3p, hsa-miR-4786-5p, hsa-miR-4789-3p, hsa-miR-4789-5p,
hsa-miR-4790-3p, hsa-miR-4793-3p, hsa-miR-4793-5p, hsa-miR-4794, hsa-miR-4795-5p, hsa-miR-4796-3p, hsa-miR-4797-5p, hsa-miR-4799-5p, hsa-miR-483-3p, hsa-miR-484, hsa-miR-485-5p, hsa-miR-486-3p, hsa-miR-487a-5p, hsa-miR-487b-5p, hsa-miR-488-3p, hsa-miR-488-5p, hsa-miR-490-3p, hsa-miR-490-5p, hsa-miR-491-5p, hsa-miR-492, hsa-miR-493-5p, hsa-miR-494-3p, hsa-miR-495-3p, hsa-miR-496, hsa-miR-497-5p,
hsa-miR-498-5p, hsa-miR-4999-3p, hsa-miR-4999-5p, hsa-miR-499a-3p, hsa-miR-499a-5p, hsa-miR-499b-3p, hsa-miR-499b-5p, hsa-miR-5000-3p, hsa-miR-5003-5p, hsa-miR-5004-5p, hsa-miR-5006-5p, hsa-miR-5007-3p, hsa-miR-5007-5p, hsa-miR-5008-5p, hsa-miR-5009-3p, hsa-miR-5009-5p, hsa-miR-500b-3p, hsa-miR-501-5p, hsa-miR-5010-3p, hsa-miR-5011-5p, hsa-miR-503-5p, hsa-miR-504-5p, hsa-miR-5047, hsa-miR-505-3p, hsa-miR-505-5p,
hsa-miR-506-3p, hsa-miR-506-5p, hsa-miR-507, hsa-miR-508-5p, hsa-miR-5088-3p, hsa-miR-5089-5p, hsa-miR-509-3-5p, hsa-miR-509-3p, hsa-miR-509-5p, hsa-miR-5090, hsa-miR-5093, hsa-miR-510-3p, hsa-miR-510-5p, hsa-miR-5100, hsa-miR-511-3p, hsa-miR-512-3p, hsa-miR-512-5p, hsa-miR-513a-3p, hsa-miR-513a-5p, hsa-miR-513b-3p, hsa-miR-513c-3p, hsa-miR-513c-5p, hsa-miR-514b-5p, hsa-miR-515-3p, hsa-miR-516b-5p,
hsa-miR-5186, hsa-miR-5187-3p, hsa-miR-5189-5p, hsa-miR-518a-3p, hsa-miR-518a-5p, hsa-miR-518b, hsa-miR-518c-3p, hsa-miR-518d-3p, hsa-miR-518d-5p, hsa-miR-518e-5p, hsa-miR-518f-3p, hsa-miR-518f-5p, hsa-miR-5190, hsa-miR-5191, hsa-miR-5192, hsa-miR-5193, hsa-miR-5194, hsa-miR-5195-3p, hsa-miR-5196-3p, hsa-miR-5196-5p, hsa-miR-5197-3p, hsa-miR-5197-5p, hsa-miR-519a-3p, hsa-miR-519a-5p, hsa-miR-519b-3p,
hsa-miR-519b-5p, hsa-miR-519c-3p, hsa-miR-519c-5p, hsa-miR-519d-3p, hsa-miR-519e-3p, hsa-miR-520a-3p, hsa-miR-520a-5p, hsa-miR-520b-3p, hsa-miR-520c-3p, hsa-miR-520c-5p, hsa-miR-520d-3p, hsa-miR-520d-5p, hsa-miR-520e-3p, hsa-miR-520f-3p, hsa-miR-520g-3p, hsa-miR-520h, hsa-miR-522-3p, hsa-miR-522-5p, hsa-miR-523-5p, hsa-miR-524-5p, hsa-miR-525-5p, hsa-miR-526a-5p, hsa-miR-526b-3p, hsa-miR-527, hsa-miR-532-3p,
hsa-miR-541-5p, hsa-miR-542-3p, hsa-miR-542-5p, hsa-miR-543, hsa-miR-544a, hsa-miR-544b, hsa-miR-545-3p, hsa-miR-548a-3p, hsa-miR-548a-5p, hsa-miR-548aa, hsa-miR-548ab, hsa-miR-548ac, hsa-miR-548ad-5p, hsa-miR-548ae-3p, hsa-miR-548ae-5p, hsa-miR-548ag, hsa-miR-548ah-3p, hsa-miR-548ah-5p, hsa-miR-548ai, hsa-miR-548aj-3p, hsa-miR-548aj-5p, hsa-miR-548ak, hsa-miR-548al, hsa-miR-548am-3p, hsa-miR-548am-5p,
hsa-miR-548an, hsa-miR-548ap-3p, hsa-miR-548ap-5p, hsa-miR-548aq-3p, hsa-miR-548aq-5p, hsa-miR-548ar-3p, hsa-miR-548ar-5p, hsa-miR-548as-3p, hsa-miR-548as-5p, hsa-miR-548at-3p, hsa-miR-548at-5p, hsa-miR-548au-3p, hsa-miR-548au-5p, hsa-miR-548av-3p, hsa-miR-548aw, hsa-miR-548ay-3p, hsa-miR-548ay-5p, hsa-miR-548az-3p, hsa-miR-548az-5p, hsa-miR-548b-5p, hsa-miR-548ba, hsa-miR-548bb-3p, hsa-miR-548bb-5p, hsa-miR-548c-3p, hsa-miR-548c-5p,
hsa-miR-548d-3p, hsa-miR-548d-5p, hsa-miR-548e-3p, hsa-miR-548f-3p, hsa-miR-548f-5p, hsa-miR-548g-3p, hsa-miR-548g-5p, hsa-miR-548h-3p, hsa-miR-548h-5p, hsa-miR-548i, hsa-miR-548j-3p, hsa-miR-548j-5p, hsa-miR-548l, hsa-miR-548m, hsa-miR-548n, hsa-miR-548o-5p, hsa-miR-548p, hsa-miR-548t-3p, hsa-miR-548t-5p, hsa-miR-548u, hsa-miR-548v, hsa-miR-548w, hsa-miR-548x-3p, hsa-miR-548x-5p, hsa-miR-548y,
hsa-miR-548z, hsa-miR-550a-3-5p, hsa-miR-550a-5p, hsa-miR-550b-2-5p, hsa-miR-550b-3p, hsa-miR-551b-5p, hsa-miR-552-5p, hsa-miR-553, hsa-miR-555, hsa-miR-557, hsa-miR-5571-5p, hsa-miR-5572, hsa-miR-558, hsa-miR-5580-3p, hsa-miR-5581-3p, hsa-miR-5582-3p, hsa-miR-5582-5p, hsa-miR-5583-3p, hsa-miR-5584-5p, hsa-miR-5585-5p, hsa-miR-5587-3p, hsa-miR-5588-3p, hsa-miR-5589-5p, hsa-miR-559, hsa-miR-5590-3p,
hsa-miR-5590-5p, hsa-miR-5591-3p, hsa-miR-561-3p, hsa-miR-562, hsa-miR-567, hsa-miR-5680, hsa-miR-5681a, hsa-miR-5683, hsa-miR-5685, hsa-miR-5688, hsa-miR-5689, hsa-miR-5692a, hsa-miR-5693, hsa-miR-5694, hsa-miR-5695, hsa-miR-5696, hsa-miR-5697, hsa-miR-5698, hsa-miR-570-3p, hsa-miR-570-5p, hsa-miR-5701, hsa-miR-5702, hsa-miR-5703, hsa-miR-5706, hsa-miR-5707,
hsa-miR-572, hsa-miR-574-3p, hsa-miR-574-5p, hsa-miR-575, hsa-miR-576-5p, hsa-miR-577, hsa-miR-578, hsa-miR-5787, hsa-miR-579-3p, hsa-miR-581, hsa-miR-582-3p, hsa-miR-582-5p, hsa-miR-583, hsa-miR-584-5p, hsa-miR-589-3p, hsa-miR-590-3p, hsa-miR-590-5p, hsa-miR-592, hsa-miR-595, hsa-miR-596, hsa-miR-597-5p, hsa-miR-602, hsa-miR-603, hsa-miR-604, hsa-miR-605-5p,
hsa-miR-6068, hsa-miR-6072, hsa-miR-6073, hsa-miR-6074, hsa-miR-6077, hsa-miR-6079, hsa-miR-608, hsa-miR-6081, hsa-miR-6083, hsa-miR-6086, hsa-miR-6088, hsa-miR-6089, hsa-miR-609, hsa-miR-612, hsa-miR-6124, hsa-miR-6127, hsa-miR-6128, hsa-miR-6129, hsa-miR-6130, hsa-miR-6131, hsa-miR-6132, hsa-miR-6133, hsa-miR-6134, hsa-miR-615-3p, hsa-miR-615-5p,
hsa-miR-616-3p, hsa-miR-616-5p, hsa-miR-6165, hsa-miR-619-3p, hsa-miR-619-5p, hsa-miR-620, hsa-miR-622, hsa-miR-624-3p, hsa-miR-624-5p, hsa-miR-627-3p, hsa-miR-627-5p, hsa-miR-629-3p, hsa-miR-629-5p, hsa-miR-630, hsa-miR-631, hsa-miR-633, hsa-miR-636, hsa-miR-637, hsa-miR-638, hsa-miR-639, hsa-miR-641, hsa-miR-642a-3p, hsa-miR-642a-5p, hsa-miR-642b-3p, hsa-miR-643,
hsa-miR-644a, hsa-miR-645, hsa-miR-646, hsa-miR-648, hsa-miR-649, hsa-miR-6499-3p, hsa-miR-650, hsa-miR-6500-5p, hsa-miR-6501-3p, hsa-miR-6502-3p, hsa-miR-6503-5p, hsa-miR-6504-3p, hsa-miR-6505-5p, hsa-miR-6506-5p, hsa-miR-6507-3p, hsa-miR-6507-5p, hsa-miR-6508-3p, hsa-miR-6508-5p, hsa-miR-6509-3p, hsa-miR-651-3p, hsa-miR-651-5p, hsa-miR-6510-5p, hsa-miR-6511a-5p, hsa-miR-6512-3p, hsa-miR-6512-5p,
hsa-miR-6513-3p, hsa-miR-6513-5p, hsa-miR-6514-3p, hsa-miR-6516-3p, hsa-miR-6516-5p, hsa-miR-652-3p, hsa-miR-653-3p, hsa-miR-653-5p, hsa-miR-654-3p, hsa-miR-655-3p, hsa-miR-657, hsa-miR-660-3p, hsa-miR-660-5p, hsa-miR-661, hsa-miR-662, hsa-miR-663a, hsa-miR-663b, hsa-miR-664a-3p, hsa-miR-664a-5p, hsa-miR-664b-3p, hsa-miR-665, hsa-miR-670-3p, hsa-miR-670-5p, hsa-miR-671-5p, hsa-miR-6715a-3p,
hsa-miR-6715b-3p, hsa-miR-6715b-5p, hsa-miR-6716-3p, hsa-miR-6720-5p, hsa-miR-6721-5p, hsa-miR-6722-3p, hsa-miR-6724-5p, hsa-miR-6726-3p, hsa-miR-6727-3p, hsa-miR-6728-5p, hsa-miR-6730-5p, hsa-miR-6731-3p, hsa-miR-6731-5p, hsa-miR-6732-5p, hsa-miR-6733-5p, hsa-miR-6734-3p, hsa-miR-6735-3p, hsa-miR-6735-5p, hsa-miR-6736-3p, hsa-miR-6736-5p, hsa-miR-6737-5p, hsa-miR-6738-5p, hsa-miR-6739-5p, hsa-miR-6740-5p, hsa-miR-6742-3p,
hsa-miR-6742-5p, hsa-miR-6745, hsa-miR-6746-5p, hsa-miR-6747-3p, hsa-miR-6747-5p, hsa-miR-6749-3p, hsa-miR-6749-5p, hsa-miR-675-3p, hsa-miR-675-5p, hsa-miR-6750-5p, hsa-miR-6751-5p, hsa-miR-6752-3p, hsa-miR-6752-5p, hsa-miR-6753-3p, hsa-miR-6753-5p, hsa-miR-6754-5p, hsa-miR-6756-3p, hsa-miR-6756-5p, hsa-miR-6758-5p, hsa-miR-6759-5p, hsa-miR-676-3p, hsa-miR-676-5p, hsa-miR-6760-5p, hsa-miR-6761-5p, hsa-miR-6763-5p,
hsa-miR-6764-5p, hsa-miR-6765-3p, hsa-miR-6765-5p, hsa-miR-6766-5p, hsa-miR-6768-5p, hsa-miR-6771-5p, hsa-miR-6773-5p, hsa-miR-6775-5p, hsa-miR-6776-3p, hsa-miR-6777-3p, hsa-miR-6777-5p, hsa-miR-6778-3p, hsa-miR-6778-5p, hsa-miR-6779-5p, hsa-miR-6780a-5p, hsa-miR-6780b-5p, hsa-miR-6781-5p, hsa-miR-6782-5p, hsa-miR-6783-3p, hsa-miR-6783-5p, hsa-miR-6785-5p, hsa-miR-6787-3p, hsa-miR-6787-5p, hsa-miR-6788-3p, hsa-miR-6788-5p,
hsa-miR-6790-5p, hsa-miR-6791-3p, hsa-miR-6791-5p, hsa-miR-6792-3p, hsa-miR-6793-3p, hsa-miR-6794-5p, hsa-miR-6795-5p, hsa-miR-6796-5p, hsa-miR-6797-5p, hsa-miR-6798-5p, hsa-miR-6799-5p, hsa-miR-6800-3p, hsa-miR-6801-3p, hsa-miR-6801-5p, hsa-miR-6802-5p, hsa-miR-6803-3p, hsa-miR-6803-5p, hsa-miR-6804-3p, hsa-miR-6804-5p, hsa-miR-6805-5p, hsa-miR-6807-3p, hsa-miR-6807-5p, hsa-miR-6808-3p, hsa-miR-6808-5p, hsa-miR-6809-5p,
hsa-miR-6810-3p, hsa-miR-6810-5p, hsa-miR-6811-3p, hsa-miR-6812-5p, hsa-miR-6815-3p, hsa-miR-6815-5p, hsa-miR-6816-5p, hsa-miR-6817-3p, hsa-miR-6818-5p, hsa-miR-6819-3p, hsa-miR-6819-5p, hsa-miR-6820-3p, hsa-miR-6822-5p, hsa-miR-6825-5p, hsa-miR-6826-3p, hsa-miR-6827-3p, hsa-miR-6827-5p, hsa-miR-6828-3p, hsa-miR-6828-5p, hsa-miR-6829-3p, hsa-miR-6829-5p, hsa-miR-6831-5p, hsa-miR-6832-3p, hsa-miR-6832-5p, hsa-miR-6833-3p,
hsa-miR-6834-3p, hsa-miR-6835-5p, hsa-miR-6836-5p, hsa-miR-6838-5p, hsa-miR-6839-5p, hsa-miR-6840-3p, hsa-miR-6840-5p, hsa-miR-6841-5p, hsa-miR-6842-5p, hsa-miR-6844, hsa-miR-6846-3p, hsa-miR-6846-5p, hsa-miR-6847-5p, hsa-miR-6848-5p, hsa-miR-6849-3p, hsa-miR-6850-3p, hsa-miR-6851-5p, hsa-miR-6852-3p, hsa-miR-6852-5p, hsa-miR-6854-5p, hsa-miR-6855-3p, hsa-miR-6855-5p, hsa-miR-6856-3p, hsa-miR-6856-5p, hsa-miR-6857-3p,
hsa-miR-6857-5p, hsa-miR-6858-5p, hsa-miR-6859-3p, hsa-miR-6859-5p, hsa-miR-6860, hsa-miR-6861-5p, hsa-miR-6864-3p, hsa-miR-6865-5p, hsa-miR-6866-3p, hsa-miR-6866-5p, hsa-miR-6867-5p, hsa-miR-6869-5p, hsa-miR-6870-5p, hsa-miR-6871-3p, hsa-miR-6872-3p, hsa-miR-6873-3p, hsa-miR-6873-5p, hsa-miR-6874-5p, hsa-miR-6875-3p, hsa-miR-6876-5p, hsa-miR-6877-3p, hsa-miR-6877-5p, hsa-miR-6878-5p, hsa-miR-6879-5p, hsa-miR-6880-5p,
hsa-miR-6882-3p, hsa-miR-6882-5p, hsa-miR-6883-5p, hsa-miR-6884-3p, hsa-miR-6884-5p, hsa-miR-6885-5p, hsa-miR-6886-3p, hsa-miR-6887-3p, hsa-miR-6887-5p, hsa-miR-6888-3p, hsa-miR-6888-5p, hsa-miR-6889-5p, hsa-miR-6890-3p, hsa-miR-6890-5p, hsa-miR-6891-3p, hsa-miR-6891-5p, hsa-miR-6892-3p, hsa-miR-6893-3p, hsa-miR-6893-5p, hsa-miR-6894-3p, hsa-miR-6895-5p, hsa-miR-7-1-3p, hsa-miR-7-2-3p, hsa-miR-7-5p, hsa-miR-708-3p,
hsa-miR-708-5p, hsa-miR-7106-3p, hsa-miR-7106-5p, hsa-miR-7107-3p, hsa-miR-7107-5p, hsa-miR-7108-5p, hsa-miR-7109-5p, hsa-miR-7110-3p, hsa-miR-7110-5p, hsa-miR-7111-5p, hsa-miR-7113-5p, hsa-miR-7150, hsa-miR-7151-3p, hsa-miR-7151-5p, hsa-miR-7152-5p, hsa-miR-7153-5p, hsa-miR-7154-3p, hsa-miR-7155-5p, hsa-miR-7157-5p, hsa-miR-7159-3p, hsa-miR-7159-5p, hsa-miR-7160-5p, hsa-miR-7161-3p, hsa-miR-7161-5p, hsa-miR-7162-3p,
hsa-miR-744-5p, hsa-miR-7515, hsa-miR-758-3p, hsa-miR-758-5p, hsa-miR-759, hsa-miR-760, hsa-miR-761, hsa-miR-765, hsa-miR-766-3p, hsa-miR-766-5p, hsa-miR-767-3p, hsa-miR-769-3p, hsa-miR-770-5p, hsa-miR-7703, hsa-miR-7704, hsa-miR-7705, hsa-miR-7843-3p, hsa-miR-7843-5p, hsa-miR-7844-5p, hsa-miR-7846-3p, hsa-miR-7847-3p, hsa-miR-7848-3p, hsa-miR-7852-3p, hsa-miR-7854-3p, hsa-miR-7855-5p,
hsa-miR-7973, hsa-miR-7974, hsa-miR-7977, hsa-miR-8055, hsa-miR-8058, hsa-miR-8059, hsa-miR-8060, hsa-miR-8062, hsa-miR-8064, hsa-miR-8065, hsa-miR-8066, hsa-miR-8067, hsa-miR-8068, hsa-miR-8070, hsa-miR-8071, hsa-miR-8073, hsa-miR-8075, hsa-miR-8076, hsa-miR-8077, hsa-miR-8078, hsa-miR-8081, hsa-miR-8085, hsa-miR-8087, hsa-miR-8089, hsa-miR-8485,
hsa-miR-873-3p, hsa-miR-873-5p, hsa-miR-875-3p, hsa-miR-877-3p, hsa-miR-877-5p, hsa-miR-887-3p, hsa-miR-887-5p, hsa-miR-888-5p, hsa-miR-889-3p, hsa-miR-891a-3p, hsa-miR-891b, hsa-miR-892a, hsa-miR-892c-3p, hsa-miR-892c-5p, hsa-miR-9-5p, hsa-miR-922, hsa-miR-924, hsa-miR-92a-1-5p, hsa-miR-92a-2-5p, hsa-miR-92a-3p, hsa-miR-92b-3p, hsa-miR-93-3p, hsa-miR-93-5p, hsa-miR-933, hsa-miR-936,
hsa-miR-937-5p, hsa-miR-938, hsa-miR-939-3p, hsa-miR-939-5p, hsa-miR-940, hsa-miR-941, hsa-miR-942-5p, hsa-miR-944, hsa-miR-95-3p, hsa-miR-95-5p, hsa-miR-9500, hsa-miR-96-3p, hsa-miR-96-5p, hsa-miR-98-3p, hsa-miR-98-5p, hsa-miR-99a-5p, hsa-miR-99b-3p
